MAP2K3 (Homo sapiens): relations recorded in curated interaction databases

MAP2K3 interacts with AGO2 (BioGRID) [PMID 25681748]; AKAP12 (IntAct/BioGRID) [PMID 31980649]; AKAP13 (BioGRID) [PMID 35831314]; AKT1 (BioGRID) [PMID 28205554]; ALDOC (IntAct/BioGRID) [PMID 21988832]; ANKRD17 (BioGRID) [PMID 27684187]; ANLN (BioGRID) [PMID 36736316]; APEX1 (BioGRID) [PMID 28986522]; APLNR (BioGRID) [PMID 33961781]; APP (BioGRID) [PMID 21832049]; ARAF (BioGRID) [PMID 28205554]; ARNT (BioGRID) [PMID 28205554, 28628118]; ARRB1 (BioGRID) [PMID 16709866]; ASIC4 (BioGRID) [PMID 33961781]; AURKA (BioGRID) [PMID 28205554, 28628118]; BCAP31 (IntAct/BioGRID) [PMID 31980649]; BECN1 (BioGRID) [PMID 28205554, 28628118]; BMPR1B (BIND) [PMID 15761153]; BRAF (BioGRID) [PMID 28205554]; BRD4 (BioGRID) [PMID 32416067]; BTF3 (IntAct/BioGRID) [PMID 31980649]; BUD13 (BioGRID) [PMID 27684187]; CAD (IntAct/BioGRID) [PMID 31980649]; CBLC (BioGRID) [PMID 28205554]; CCND2 (BioGRID) [PMID 28205554].
MAP2K3 interacts with CCNF (BioGRID) [PMID 36114006]; CCR1 (BioGRID) [PMID 33961781]; CD44 (BioGRID) [PMID 28205554]; CD70 (IntAct/BioGRID) [PMID 28514442, 33961781]; CDC37 (IntAct/BioGRID) [PMID 31980649]; CDC42 (BioGRID) [PMID 28205554]; CDK20 (BioGRID) [PMID 33961781]; CDK4 (BioGRID) [PMID 28205554]; CDK6 (BioGRID) [PMID 28205554]; CDK9 (BioGRID) [PMID 27684187]; CDKN2B (BioGRID) [PMID 28205554]; CDKN2C (BioGRID) [PMID 28205554]; CEP170 (BioGRID) [PMID 36736316]; CEP76 (BioGRID) [PMID 23443559]; CFTR (IntAct) [PMID 26618866]; CLEC16A (BioGRID) [PMID 36538041]; CTNNA1 (IntAct/BioGRID) [PMID 31980649]; CTNNA2 (IntAct/BioGRID) [PMID 31980649]; CTNNB1 (IntAct/BioGRID) [PMID 31980649]; CTPS1 (IntAct/BioGRID) [PMID 31980649]; CTTN (BioGRID) [PMID 36736316]; CUL3 (BioGRID) [PMID 35563538]; CUL4A (BioGRID) [PMID 32235678]; DCAF8 (IntAct/BioGRID) [PMID 31980649]; DCK (BioGRID) [PMID 36736316].
MAP2K3 interacts with DCTN1 (HPRD) [PMID 15375157]; DDB1 (IntAct/BioGRID) [PMID 31980649]; DDX24 (BioGRID) [PMID 27684187]; DDX5 (BioGRID) [PMID 27684187]; DHX9 (BioGRID) [PMID 27684187]; DIMT1 (BioGRID) [PMID 27684187]; DNAI2 (BioGRID) [PMID 33961781]; DNAJA1 (IntAct/BioGRID) [PMID 31980649]; DNAJA2 (IntAct/BioGRID) [PMID 31980649]; DNAJB11 (IntAct/BioGRID) [PMID 31980649]; DUSP2 (BioGRID) [PMID 27432908]; DVL1 (BioGRID) [PMID 27684187]; DYRK1B (IntAct/HPRD) [PMID 11980910]; EEF1AKMT3 (BioGRID) [PMID 33961781]; EGFR (BioGRID) [PMID 24797263]; EIF1AX (IntAct/BioGRID) [PMID 31980649]; EIF1AY (IntAct/BioGRID) [PMID 31980649]; EIF6 (IntAct/BioGRID) [PMID 31980649]; ELK1 (HPRD) [PMID 10997882]; EPHA2 (BioGRID) [PMID 28205554, 28628118]; ERBB2 (BioGRID) [PMID 28205554]; FAT1 (IntAct/BioGRID) [PMID 31980649]; FFAR1 (BioGRID) [PMID 33961781]; FGFR4 (BioGRID) [PMID 28205554, 28628118]; FOXA3 (IntAct/BioGRID) [PMID 25609649].
MAP2K3 interacts with FOXL1 (IntAct/BioGRID) [PMID 25609649]; FOXS1 (IntAct/BioGRID) [PMID 25609649]; FZR1 (BioGRID) [PMID 28205554]; GLIS2 (BioGRID) [PMID 28205554]; GOLGA2 (BioGRID) [PMID 27684187]; GRB2 (IntAct/BioGRID) [PMID 31980649]; HAT1 (IntAct/BioGRID) [PMID 31980649]; HDAC2 (IntAct/BioGRID) [PMID 31980649]; HIF1A (BioGRID) [PMID 28205554]; HIP1R (BioGRID) [PMID 35831314]; HNRNPCL2 (BioGRID) [PMID 33961781]; HNRNPK (BioGRID) [PMID 27684187]; HNRNPL (BioGRID) [PMID 28611215]; HNRNPUL1 (BioGRID) [PMID 27684187]; HOXB9 (BioGRID) [PMID 27684187]; HSCB (IntAct/BioGRID) [PMID 28380382]; HSP90AA1 (BioGRID) [PMID 27684187]; HSPA1A (BioGRID) [PMID 31980649]; HSPA1B (BioGRID) [PMID 31980649]; HSPA4 (IntAct/BioGRID) [PMID 31980649]; HSPA4L (IntAct/BioGRID) [PMID 31980649]; HSPA5 (IntAct/BioGRID) [PMID 31980649]; HSPA6 (IntAct/BioGRID) [PMID 31980649]; HSPA7 (BioGRID) [PMID 31980649]; HSPA8 (IntAct/BioGRID) [PMID 31980649].
MAP2K3 interacts with HSPA9 (IntAct/BioGRID) [PMID 31980649]; HSPB1 (IntAct/BioGRID) [PMID 31980649]; HSPBP1 (IntAct/BioGRID) [PMID 31980649]; HSPD1 (BioGRID) [PMID 27684187]; HSPH1 (IntAct/BioGRID) [PMID 31980649]; HUWE1 (IntAct/BioGRID) [PMID 31980649]; ILF3 (BioGRID) [PMID 27684187]; IMMP2L (IntAct/BioGRID) [PMID 31617661]; KAT2A (BioGRID) [PMID 28205554]; KDELR2 (BioGRID) [PMID 28205554]; KIAA1549 (BioGRID) [PMID 28205554]; KLK15 (BioGRID) [PMID 33961781]; KLK5 (BioGRID) [PMID 33961781]; LATS2 (BioGRID) [PMID 28205554]; LRRK2 (IntAct/BioGRID) [PMID 19302196, 20067578, 20173330]; MAD2L1 (IntAct/BioGRID) [PMID 31980649]; MAD2L2 (IntAct/BioGRID) [PMID 29656893]; MAP2K2 (IntAct/BioGRID) [PMID 32707033]; MAP2K5 (BioGRID) [PMID 28205554]; MAP2K6 (IntAct/BioGRID) [PMID 25241761, 26186194, 28205554, 28514442, 32707033, 33961781]; MAP3K2 (BioGRID) [PMID 9162092]; MAP3K20 (BioGRID) [PMID 35831314]; MAP3K3 (BioGRID) [PMID 9162092]; MAP3K4 (BIND/IntAct/BioGRID/HPRD) [PMID 9841871, 15866172, 25241761]; MAP3K5 (IntAct/DIP/BioGRID) [PMID 16709866, 19805025, 21771788, 28205554, 31980649].
MAP2K3 interacts with MAP3K6 (IntAct/BioGRID) [PMID 31980649]; MAP3K7 (BIND) [PMID 8663074]; MAPK1 (IntAct/BioGRID) [PMID 31980649]; MAPK12 (HPRD) [PMID 11062067]; MAPK14 (BIND/IntAct/BioGRID/HPRD) [PMID 7750576, 8622669, 9162092, 11279118, 17255949, 20213747 and 9 more]; MAPK3 (BioGRID/HPRD) [PMID 8226933]; MAPK8IP1 (BioGRID) [PMID 20173330]; MAPK8IP2 (BioGRID/HPRD) [PMID 12024021, 20173330]; MAPK8IP3 (BioGRID) [PMID 20173330]; MATN2 (BioGRID) [PMID 27684187]; MET (BioGRID) [PMID 28205554]; MFSD4A (BioGRID) [PMID 33961781]; MICAL2 (BioGRID) [PMID 27684187]; MMS19 (IntAct/BioGRID) [PMID 31980649]; MRPL30 (BioGRID) [PMID 36736316]; MST1R (IntAct/BioGRID) [PMID 35384245]; MTA1 (IntAct/BioGRID) [PMID 31980649]; MYC (BioGRID) [PMID 28205554, 28628118, 29467282, 35013218]; MYH6 (IntAct/BioGRID) [PMID 26496610]; NAPRT (IntAct/BioGRID) [PMID 31980649]; NCL (BioGRID) [PMID 27684187]; NF1 (BioGRID) [PMID 28205554]; NF2 (BioGRID) [PMID 28205554]; NFIC (BioGRID) [PMID 28205554]; NHLRC2 (BioGRID) [PMID 30397336].
MAP2K3 interacts with NPM1 (IntAct/BioGRID) [PMID 27684187, 31980649]; NPM3 (IntAct/BioGRID) [PMID 31980649]; NR2C2 (BioGRID) [PMID 30463901]; NUP188 (BioGRID) [PMID 36736316]; PCBP1 (BioGRID) [PMID 27684187]; PDAP1 (IntAct/BioGRID) [PMID 31980649]; PDCD4 (IntAct/BioGRID) [PMID 31980649]; PDGFRA (BioGRID) [PMID 28205554, 28628118]; PHKA2 (BioGRID) [PMID 36736316]; PIGQ (BioGRID) [PMID 36736316]; PKN1 (IntAct/BioGRID) [PMID 12761180]; PLCB2 (BioGRID/HPRD) [PMID 12054652]; PLEKHA4 (BioGRID) [PMID 31091453]; POLR2B (IntAct/BioGRID) [PMID 31980649]; PPP2CA (IntAct/BioGRID) [PMID 31980649]; PPP2CB (IntAct/BioGRID) [PMID 31980649]; PPP2R1A (IntAct/BioGRID) [PMID 31980649]; PRKCH (IntAct/BioGRID) [PMID 32707033]; PRKN (BioGRID) [PMID 35256949]; PSG11 (BioGRID) [PMID 33961781]; PSMA7 (IntAct/BioGRID) [PMID 31980649]; PTEN (BioGRID) [PMID 28205554]; PTPA (BioGRID) [PMID 17438131]; RACK1 (IntAct/BioGRID) [PMID 31980649]; RAF1 (BioGRID) [PMID 28205554].
MAP2K3 interacts with RARA (BioGRID) [PMID 27684187, 31980649]; RASSF1 (BioGRID) [PMID 28205554, 28628118]; RBBP4 (IntAct/BioGRID) [PMID 31980649]; RBBP7 (IntAct/BioGRID) [PMID 31980649]; RHOF (BioGRID) [PMID 31871319]; ROBO1 (IntAct/BioGRID) [PMID 32707033]; RPL13 (IntAct/BioGRID) [PMID 21900206, 27684187]; RPL19 (BioGRID) [PMID 27684187]; RPL21 (BioGRID) [PMID 27684187]; RPL24 (BioGRID) [PMID 27684187]; RPL28 (BioGRID) [PMID 27684187]; RPL29 (BioGRID) [PMID 27684187]; RPL3 (BioGRID) [PMID 27684187]; RPL30 (BioGRID) [PMID 27684187]; RPL36A (BioGRID) [PMID 36736316]; RPL36A-HNRNPH2 (BioGRID) [PMID 36736316]; RPL36AL (BioGRID) [PMID 36736316]; RPL4 (BioGRID) [PMID 27684187]; RPL7 (BioGRID) [PMID 27684187]; RPS21 (IntAct/BioGRID) [PMID 31980649]; RPS26 (BioGRID) [PMID 27684187]; RPS28 (BioGRID) [PMID 27684187]; RPS3A (BioGRID) [PMID 27684187]; RPS6 (BioGRID) [PMID 27684187]; RPSA (IntAct/BioGRID) [PMID 31980649].
MAP2K3 interacts with RUVBL1 (IntAct/BioGRID) [PMID 31980649]; RUVBL2 (IntAct/BioGRID) [PMID 31980649]; SFN (IntAct/BioGRID) [PMID 31980649, 36736316]; SIRT6 (BioGRID) [PMID 33961781]; SLC25A3 (IntAct/BioGRID) [PMID 31980649]; SLC25A5 (IntAct/BioGRID) [PMID 27684187, 31980649]; SLC3A2 (IntAct/BioGRID) [PMID 31980649]; SMAD1 (BIND/BioGRID) [PMID 15761153, 28205554]; SMAD2 (BIND) [PMID 15761153]; SMAD3 (BIND/BioGRID) [PMID 15761153, 27684187]; SMAD4 (BIND) [PMID 15761153]; SMAD7 (BioGRID/HPRD) [PMID 12589052]; SMURF1 (BIND) [PMID 15761153]; SNW1 (IntAct/BioGRID) [PMID 20467437]; SPAG9 (BioGRID) [PMID 20173330]; SRPK1 (BioGRID) [PMID 27684187]; SRPK2 (BioGRID) [PMID 27684187]; STAT3 (BioGRID) [PMID 33660414]; STAU1 (BioGRID) [PMID 36232890]; STK11 (BioGRID) [PMID 28205554, 28628118]; SUPT5H (IntAct/BioGRID) [PMID 31980649]; SYPL1 (BIND) [PMID 15866172]; TAOK1 (HPRD) [PMID 9786855]; TAOK2 (IntAct/BioGRID/HPRD) [PMID 11279118, 25241761]; TARDBP (BioGRID) [PMID 27684187].
MAP2K3 interacts with TEAD2 (BioGRID) [PMID 28205554]; TERT (BioGRID) [PMID 28205554]; TES (BioGRID) [PMID 28378594]; TGFB1 (BioGRID) [PMID 27684187]; TGFBR1 (BIND) [PMID 15761153]; TINF2 (IntAct/BioGRID) [PMID 21044950]; TP53 (BioGRID) [PMID 28205554]; TPT1 (BioGRID) [PMID 28846114]; TRIM25 (BioGRID) [PMID 29117863]; TRIM67 (BioGRID) [PMID 36215168]; TRIP12 (BioGRID) [PMID 27684187]; TUBA1B (IntAct/BioGRID) [PMID 31980649]; TUBA1C (IntAct/BioGRID) [PMID 31980649]; TUBB (IntAct/BioGRID) [PMID 27684187, 31980649]; TUBB2A (IntAct/BioGRID) [PMID 31980649]; TUBB3 (BioGRID) [PMID 27684187]; TUBB4B (IntAct/BioGRID) [PMID 31980649]; TUBB6 (IntAct/BioGRID) [PMID 31980649]; TUBB8 (IntAct/BioGRID) [PMID 31980649]; U2AF2 (BioGRID) [PMID 27684187]; UBXN6 (BioGRID) [PMID 33961781]; USP11 (IntAct/BioGRID) [PMID 31980649]; USP7 (IntAct/BioGRID) [PMID 31980649]; USP9X (IntAct/BioGRID) [PMID 31980649]; USP9Y (IntAct/BioGRID) [PMID 31980649].
MAP2K3 interacts with YWHAZ (BioGRID) [PMID 27684187]; ZNF598 (BioGRID) [PMID 27684187]; ZRANB1 (BioGRID) [PMID 35944360].
MAP2K3 is in a complex with AKAP13 (CORUM) [PMID 21224381]; MAP3K20 (CORUM) [PMID 21224381]; MAPK14 (CORUM) [PMID 21224381]; PKN1 (CORUM) [PMID 21224381].